Organism: Homo sapiens
Source: Gene Ontology annotations
Aspect: biological process
Evidence codes: IDA direct assay; IEA electronic annotation; ISS sequence or structural similarity

Genes annotated directly (6):
- TYMP (thymidine phosphorylase): involved in, IEA
- UPP1 (uridine phosphorylase 1): involved in, IEA
- NT5C3A (5'-nucleotidase, cytosolic IIIA): involved in, IDA PMID:11795870
- UPP2 (uridine phosphorylase 2): involved in, IDA PMID:12849978
- NT5C (5', 3'-nucleotidase, cytosolic): involved in, ISS; IEA
- NT5M (5',3'-nucleotidase, mitochondrial): involved in, IDA PMID:16004879

GO term: dTMP catabolic process
The chemical reactions and pathways resulting in the breakdown of dTMP, deoxyribosylthymine monophosphate.
Identifier: GO:0046074
Synonyms: dTMP breakdown; dTMP catabolism; dTMP degradation
Parent terms: is a pyrimidine deoxyribonucleoside monophosphate catabolic process; is a pyrimidine deoxyribonucleotide catabolic process; is a dTMP metabolic process
